ASIC1 (Homo sapiens): relations recorded in curated interaction databases

ASIC1 interacts with APOM (BioGRID) [PMID 33961781]; ARF6 (BioGRID) [PMID 34079125]; ASIC2 (IntAct/BioGRID/HPRD) [PMID 9360943, 28514442, 33961781]; ASIC4 (BioGRID) [PMID 33961781]; ATXN3 (BioGRID) [PMID 15952105]; B3GALT4 (BioGRID) [PMID 33961781]; B3GAT2 (BioGRID) [PMID 33961781]; C15orf32 (BioGRID) [PMID 33961781]; CANX (BioGRID) [PMID 35271311]; CLEC4D (BioGRID) [PMID 34709727]; CLPTM1 (BioGRID) [PMID 33961781]; CNNM3 (BioGRID) [PMID 33961781]; DHFR2 (BioGRID) [PMID 34079125]; DPEP1 (IntAct/BioGRID) [PMID 28514442, 33961781]; DUOXA2 (BioGRID) [PMID 33961781]; EIF2AK3 (IntAct/BioGRID) [PMID 28514442]; ENTPD2 (BioGRID) [PMID 33961781]; EP300 (BioGRID) [PMID 33742100]; ERMP1 (BioGRID) [PMID 33961781]; GP9 (BioGRID) [PMID 33961781]; HLA-C (BioGRID) [PMID 33961781]; HLA-DRB3 (BioGRID) [PMID 33961781]; HLA-G (BioGRID) [PMID 33961781]; HMOX2 (IntAct/BioGRID) [PMID 28514442, 33961781]; KCNJ2 (IntAct) [PMID 32541000].
ASIC1 interacts with KIR2DS2 (BioGRID) [PMID 32296183]; KIR3DL3 (IntAct/BioGRID) [PMID 32296183]; KLK15 (BioGRID) [PMID 33961781]; MBLAC2 (BioGRID) [PMID 33961781]; MGST2 (IntAct/BioGRID) [PMID 32296183]; NCEH1 (BioGRID) [PMID 33961781]; ODR4 (BioGRID) [PMID 33961781]; P2RX1 (BioGRID) [PMID 33961781]; P2RX2 (BioGRID) [PMID 33961781]; PICK1 (BIND/IntAct/BioGRID/HPRD) [PMID 11802773, 12578970, 33961781]; PILRB (BioGRID) [PMID 33961781]; POM121C (BioGRID) [PMID 33961781]; PRKACA (BioGRID/HPRD) [PMID 12578970]; RAB11A (BioGRID) [PMID 34079125]; RAB2A (BioGRID) [PMID 34079125]; RHOF (BioGRID) [PMID 31871319]; RIGI (BioGRID) [PMID 32513696]; ROR2 (BioGRID) [PMID 33961781]; SDF2L1 (BioGRID) [PMID 33961781]; SEC11A (BioGRID) [PMID 33961781]; SFTPC (BioGRID) [PMID 33961781]; SLC27A3 (IntAct/BioGRID) [PMID 28514442, 33961781]; ST8SIA5 (BioGRID) [PMID 33961781]; STOM (BioGRID/HPRD) [PMID 15471860]; TCTN2 (BioGRID) [PMID 33961781].
ASIC1 interacts with TCTN3 (IntAct/BioGRID) [PMID 26638075]; TMPRSS11B (BioGRID) [PMID 33961781]; TNFRSF10B (IntAct/BioGRID) [PMID 28514442, 33961781]; UFSP2 (IntAct/BioGRID) [PMID 28514442, 33961781]; UPK2 (BioGRID) [PMID 33961781].